microRNA set: WP304 Kit receptor signaling pathway
Species: Homo sapiens
Database: miEAA, miRWalk Pathways mature

microRNAs (152):
hsa-let-7a-5p, hsa-let-7b-5p, hsa-let-7c-5p, hsa-let-7d-5p, hsa-let-7e-5p, hsa-let-7i-5p, hsa-miR-1-3p, hsa-miR-101-3p, hsa-miR-103a-3p, hsa-miR-106b-3p, hsa-miR-10a-5p, hsa-miR-122-5p, hsa-miR-1226-3p, hsa-miR-1229-3p, hsa-miR-124-3p, hsa-miR-125a-5p, hsa-miR-125b-5p, hsa-miR-126-3p, hsa-miR-1260b, hsa-miR-128-3p, hsa-miR-129-1-3p, hsa-miR-1296-5p, hsa-miR-130b-3p, hsa-miR-130b-5p, hsa-miR-132-3p,
hsa-miR-133a-3p, hsa-miR-135a-5p, hsa-miR-136-5p, hsa-miR-137-3p, hsa-miR-138-5p, hsa-miR-139-5p, hsa-miR-140-3p, hsa-miR-140-5p, hsa-miR-141-3p, hsa-miR-143-3p, hsa-miR-145-5p, hsa-miR-146a-5p, hsa-miR-146b-5p, hsa-miR-148a-3p, hsa-miR-148b-3p, hsa-miR-149-3p, hsa-miR-149-5p, hsa-miR-150-5p, hsa-miR-153-3p, hsa-miR-155-5p, hsa-miR-15a-5p, hsa-miR-15b-5p, hsa-miR-16-5p, hsa-miR-17-3p, hsa-miR-17-5p,
hsa-miR-181a-5p, hsa-miR-181b-5p, hsa-miR-181c-5p, hsa-miR-181d-5p, hsa-miR-182-3p, hsa-miR-182-5p, hsa-miR-183-5p, hsa-miR-185-5p, hsa-miR-186-5p, hsa-miR-1914-3p, hsa-miR-192-5p, hsa-miR-193b-3p, hsa-miR-194-5p, hsa-miR-195-5p, hsa-miR-196b-5p, hsa-miR-197-3p, hsa-miR-199a-3p, hsa-miR-199a-5p, hsa-miR-19a-3p, hsa-miR-19b-3p, hsa-miR-200a-3p, hsa-miR-200b-3p, hsa-miR-200c-3p, hsa-miR-203a-3p, hsa-miR-204-5p,
hsa-miR-205-5p, hsa-miR-20a-5p, hsa-miR-20b-5p, hsa-miR-21-5p, hsa-miR-214-3p, hsa-miR-215-5p, hsa-miR-218-5p, hsa-miR-221-3p, hsa-miR-222-3p, hsa-miR-23a-3p, hsa-miR-23b-3p, hsa-miR-24-2-5p, hsa-miR-24-3p, hsa-miR-25-3p, hsa-miR-26a-5p, hsa-miR-26b-5p, hsa-miR-28-5p, hsa-miR-296-3p, hsa-miR-296-5p, hsa-miR-29a-3p, hsa-miR-29b-3p, hsa-miR-29c-3p, hsa-miR-302a-3p, hsa-miR-302b-3p, hsa-miR-302c-3p,
hsa-miR-302d-3p, hsa-miR-30a-3p, hsa-miR-30a-5p, hsa-miR-30b-5p, hsa-miR-30c-5p, hsa-miR-320a-3p, hsa-miR-320b, hsa-miR-324-3p, hsa-miR-330-5p, hsa-miR-335-5p, hsa-miR-337-3p, hsa-miR-33a-5p, hsa-miR-346, hsa-miR-34a-5p, hsa-miR-34b-3p, hsa-miR-34b-5p, hsa-miR-34c-5p, hsa-miR-365a-3p, hsa-miR-374a-5p, hsa-miR-375-3p, hsa-miR-376a-3p, hsa-miR-421, hsa-miR-423-3p, hsa-miR-424-5p, hsa-miR-429,
hsa-miR-449a, hsa-miR-451a, hsa-miR-483-5p, hsa-miR-489-3p, hsa-miR-497-5p, hsa-miR-503-5p, hsa-miR-505-3p, hsa-miR-545-3p, hsa-miR-615-3p, hsa-miR-630, hsa-miR-652-3p, hsa-miR-663a, hsa-miR-7-5p, hsa-miR-744-3p, hsa-miR-744-5p, hsa-miR-766-3p, hsa-miR-769-5p, hsa-miR-877-3p, hsa-miR-877-5p, hsa-miR-9-5p, hsa-miR-92a-3p, hsa-miR-92b-3p, hsa-miR-93-3p, hsa-miR-93-5p, hsa-miR-96-5p,
hsa-miR-98-5p, hsa-miR-99a-5p
